Organism: Homo sapiens
Source: Enrichr library GO Biological Process 2026
Set type: genes annotated to a Gene Ontology biological process
Resource: http://www.geneontology.org/

Genes (39):
SLC38A7, SLC17A8, SFXN1, SLC36A1, SLC3A1, SLC1A3, SLC38A5, SLC1A1, SLC7A7, SLC7A6, SLC6A17, SLC36A4, SLC7A8, SLC3A2, SLC38A3, SLC38A2, SLC6A7, SLC7A9, SLC6A15, SLC6A20, SLC7A5, SLC17A6, SLC7A1, SLC38A1, SLC38A6,
SLC47A1, SLC38A9, LLGL2, SLC7A2, SLCO3A1, SLC43A1, SLC7A11, SLC43A2, SLC36A3, CTNS, SLC22A2, SLC1A5, SLC1A4, SLC36A2

Set: L-amino Acid Transport (GO:0015807)
